GO term: amidase activity
Species: Pseudomonas aeruginosa PAO1
Database: Gene Ontology annotations
Description: Catalysis of the reaction: a monocarboxylic acid amide + H2O = a monocarboxylate + NH4+.
Identifier: GO:0004040
Synonyms: acetamidase activity
Parent terms: is a hydrolase activity, acting on carbon-nitrogen (but not peptide) bonds, in linear amides
Child terms with annotated genes: asparaginase activity (2); formamidase activity (1); nicotinamidase activity (1)
Aspect: molecular function
Evidence codes: IDA direct assay; IEA electronic annotation

Genes annotated directly (3):
- PA1844 (hypothetical protein): enables, IDA PMID:21776080
- flgJ (peptidoglycan hydrolase FlgJ): enables, IEA
- amiE (acylamide amidohydrolase): enables, IEA

Further genes annotated to more specific terms (4):
kynB, PA4918, ansB, ansA
